Relations of Homo sapiens OPA3 in MSigDB transcription factor motif sets, through Pathway Commons

OPA3 has its expression controlled by AHR; EBF2; FOXF2; FOXJ1; FOXL1; FOXO1; FOXO4; FOXQ1; GABPA; GABPB2; MAZ; NR3C1; POU2F1; SP1; TP53; ZBTB14.